Organism: Bos taurus
Source: Gene Ontology annotations
Aspect: biological process
Evidence codes: IEA electronic annotation

Genes annotated directly (2):
- OTOG (otogelin): involved in, IEA
- OTOGL (otogelin like): involved in, IEA

GO term: L-arabinose metabolic process
The chemical reactions and pathways involving L-arabinose, the D-enantiomer of arabino-pentose. L-arabinose occurs free, e.g. in the heartwood of many conifers, and in the combined state, in both furanose and pyranose forms, as a constituent of various plant hemicelluloses, bacterial polysaccharides etc.
Identifier: GO:0046373
Synonyms: L-arabinose metabolism
Parent terms: is a arabinose metabolic process
